Organism: Homo sapiens
Source: DSigDB
Evidence: approved drug, PubChem bioassay activity

Targets (1):
- VKORC1 (vitamin K epoxide reductase complex subunit 1)

Compound: PHENPROCOUMON
